Organism: Candida albicans SC5314
Source: Gene Ontology annotations
Aspect: molecular function
Evidence codes: IBA biological aspect of ancestor

Genes annotated directly (1):
- SCS7: enables, IBA

GO term: fatty acid 2-hydroxylase activity
Catalysis of the hydroxylation of the C-2 position in a fatty acid. The 2-hydroxylation may occur on free fatty acids or within the fatty acyl chain of a sphingolipid.
Identifier: GO:0080132
Synonyms: fatty acid alpha-hydroxylase activity
Parent terms: is a oxidoreductase activity, acting on paired donors, with incorporation or reduction of molecular oxygen, another compound as one donor, and incorporation of one atom of oxygen
